Abnormal Retina Blood Vessel Morphology (MP:0010097)
Mus musculus, Enrichr library KOMP2 Mouse Phenotypes 2022

Set type: genes associated with a phenotype
Resource: https://www.mousephenotype.org/

Genes (145):
- Col18a1 (collagen, type XVIII, alpha 1)
- Dnmbp (dynamin binding protein)
- Emc8 (ER membrane protein complex subunit 8)
- Mapt (microtubule-associated protein tau)
- Trim31 (tripartite motif-containing 31)
- Dbnl (drebrin-like)
- Tax1bp3 (Tax1 (human T cell leukemia virus type I) binding protein 3)
- Pcsk1 (proprotein convertase subtilisin/kexin type 1)
- Cmpk1 (cytidine/uridine monophosphate kinase 1)
- Tat (tyrosine aminotransferase)
- Fgd5 (FYVE, RhoGEF and PH domain containing 5)
- Jtb (jumping translocation breakpoint)
- Agbl1 (ATP/GTP binding protein-like 1)
- Hipk4 (homeodomain interacting protein kinase 4)
- Wsb2 (WD repeat and SOCS box-containing 2)
- Hnf4a (hepatic nuclear factor 4, alpha)
- Csnk1g2 (casein kinase 1, gamma 2)
- Cib3 (calcium and integrin binding family member 3)
- Gpr25 (G protein-coupled receptor 25)
- Mpdz (multiple PDZ domain crumbs cell polarity complex component)
- Cyria (CYFIP related Rac1 interactor A)
- Rnf10 (ring finger protein 10)
- Shisal1 (shisa like 1)
- Olfml2b (olfactomedin-like 2B)
- Cstf3 (cleavage stimulation factor, 3' pre-RNA, subunit 3)
- Aldh1l1 (aldehyde dehydrogenase 1 family, member L1)
- Sema3e (sema domain, immunoglobulin domain (Ig), short basic domain, secreted, (semaphorin) 3E)
- Ppat (phosphoribosyl pyrophosphate amidotransferase)
- Cep43 (centrosomal protein 43)
- Brd4 (bromodomain containing 4)
- Sdc4 (syndecan 4)
- Lipt1 (lipoyltransferase 1)
- Ccbe1 (collagen and calcium binding EGF domains 1)
- Ncald (neurocalcin delta)
- Lactb (lactamase, beta)
- Pdhx (pyruvate dehydrogenase complex, component X)
- Brd3 (bromodomain containing 3)
- Plekha5 (pleckstrin homology domain containing A5)
- Fah (fumarylacetoacetate hydrolase)
- Apmap (adipocyte plasma membrane associated protein)
- Rnf43 (ring finger protein 43)
- Fkbp1b (FK506 binding protein 1b)
- Milr1 (mast cell immunoglobulin like receptor 1)
- Jmjd6 (jumonji domain containing 6)
- Btf3 (basic transcription factor 3)
- Tgds (TDP-glucose 4,6-dehydratase)
- Ndufa8 (NADH:ubiquinone oxidoreductase subunit A8)
- Fam162a (family with sequence similarity 162, member A)
- Lpgat1 (lysophosphatidylglycerol acyltransferase 1)
- Obp2a (odorant binding protein 2A)
- Gdf6 (growth differentiation factor 6)
- Tex2 (testis expressed gene 2)
- Spryd3 (SPRY domain containing 3)
- Prkab1 (protein kinase, AMP-activated, beta 1 non-catalytic subunit)
- Fndc3a (fibronectin type III domain containing 3A)
- Frmd4a (FERM domain containing 4A)
- Nbas (neuroblastoma amplified sequence)
- Ttyh3 (tweety family member 3)
- Tubgcp2 (tubulin, gamma complex component 2)
- Vwa8 (von Willebrand factor A domain containing 8)
- Lrrc51 (leucine rich repeat containing 51)
- Cyp7a1 (cytochrome P450, family 7, subfamily a, polypeptide 1)
- Tspan8 (tetraspanin 8)
- Rnf38 (ring finger protein 38)
- Hmbox1 (homeobox containing 1)
- Asb2 (ankyrin repeat and SOCS box-containing 2)
- Drg1 (developmentally regulated GTP binding protein 1)
- Tmem11 (transmembrane protein 11)
- Nifk (nucleolar protein interacting with the FHA domain of MKI67)
- Ubash3a (ubiquitin associated and SH3 domain containing, A)
- Rcn1 (reticulocalbin 1)
- Ppfibp2 (PTPRF interacting protein, binding protein 2 (liprin beta 2))
- Med27 (mediator complex subunit 27)
- Paox (polyamine oxidase (exo-N4-amino))
- Nudt13 (nudix hydrolase 13)
- Glyr1 (glyoxylate reductase 1 homolog (Arabidopsis))
- Ift172 (intraflagellar transport 172)
- Epc2 (enhancer of polycomb homolog 2)
- Shmt2 (serine hydroxymethyltransferase 2 (mitochondrial))
- Gbx1 (gastrulation brain homeobox 1)
- Gjc3 (gap junction protein, gamma 3)
- Ier5l (immediate early response 5-like)
- Sox2 (SRY (sex determining region Y)-box 2)
- Pdhb (pyruvate dehydrogenase (lipoamide) beta)
- Mrm2 (mitochondrial rRNA methyltransferase 2)
- Cyb561 (cytochrome b-561)
- U2af1 (U2 small nuclear ribonucleoprotein auxiliary factor (U2AF) 1)
- Pex6 (peroxisomal biogenesis factor 6)
- Ggps1 (geranylgeranyl diphosphate synthase 1)
- Pkig (protein kinase inhibitor, gamma)
- Trmt1 (tRNA methyltransferase 1)
- Ube4a (ubiquitination factor E4A)
- Ptp4a1 (protein tyrosine phosphatase 4a1)
- Rcc1 (regulator of chromosome condensation 1)
- S1pr3 (sphingosine-1-phosphate receptor 3)
- Uroc1 (urocanase domain containing 1)
- Nub1 (negative regulator of ubiquitin-like proteins 1)
- Bccip (BRCA2 and CDKN1A interacting protein)
- Cacna2d4 (calcium channel, voltage-dependent, alpha 2/delta subunit 4)
- Btbd7 (BTB domain containing 7)
- Timp3 (tissue inhibitor of metalloproteinase 3)
- Fam135a (family with sequence similarity 135, member A)
- Slc25a10 (solute carrier family 25 (mitochondrial carrier, dicarboxylate transporter), member 10)
- Capza1 (capping actin protein of muscle Z-line subunit alpha 1)
- Eif4g1 (eukaryotic translation initiation factor 4, gamma 1)
- Katnal1 (katanin p60 subunit A-like 1)
- Dhx40 (DEAH-box helicase 40)
- Slc44a3 (solute carrier family 44, member 3)
- Ift81 (intraflagellar transport 81)
- Kdm8 (lysine (K)-specific demethylase 8)
- Fancd2 (Fanconi anemia, complementation group D2)
- Mfsd1 (major facilitator superfamily domain containing 1)
- Ppfia2 (protein tyrosine phosphatase, receptor type, f polypeptide (PTPRF), interacting protein (liprin), alpha 2)
- Vps13b (vacuolar protein sorting 13B)
- Tdp1 (tyrosyl-DNA phosphodiesterase 1)
- Slfn14 (schlafen 14)
- Stoml1 (stomatin-like 1)
- Elapor1 (endosome-lysosome associated apoptosis and autophagy regulator 1)
- Hook2 (hook microtubule tethering protein 2)
- Atxn7l3 (ataxin 7-like 3)
- Bcorl1 (BCL6 co-repressor-like 1)
- Hsf2 (heat shock factor 2)
- Sgip1 (SH3-domain GRB2-like (endophilin) interacting protein 1)
- Rnf168 (ring finger protein 168)
- Ehmt1 (euchromatic histone methyltransferase 1)
- Strn4 (striatin, calmodulin binding protein 4)
- Slc44a1 (solute carrier family 44, member 1)
- Prpf39 (pre-mRNA processing factor 39)
- Zbtb24 (zinc finger and BTB domain containing 24)
- Dennd5b (DENN domain containing 5B)
- Atp13a3 (ATPase type 13A3)
- Nxn (nucleoredoxin)
- Nos1ap (nitric oxide synthase 1 (neuronal) adaptor protein)
- Fads6 (fatty acid desaturase domain family, member 6)
- Klk5 (kallikrein related-peptidase 5)
- Galk2 (galactokinase 2)
- Rabgap1 (RAB GTPase activating protein 1)
- Cdk5rap3 (CDK5 regulatory subunit associated protein 3)
- Marveld3 (MARVEL (membrane-associating) domain containing 3)
- Ik (IK cytokine)
- Aif1 (allograft inflammatory factor 1)
- Trip13 (thyroid hormone receptor interactor 13)
- Mrap (melanocortin 2 receptor accessory protein)
- Fbp2 (fructose bisphosphatase 2)
- Fbn2 (fibrillin 2)
